Organism: Homo sapiens
Source: miEAA, GO Annotations indirect mature

microRNAs (38):
hsa-let-7b-5p, hsa-let-7e-5p, hsa-miR-103a-3p, hsa-miR-130a-5p, hsa-miR-1321, hsa-miR-15a-5p, hsa-miR-15b-5p, hsa-miR-16-5p, hsa-miR-181a-5p, hsa-miR-181b-5p, hsa-miR-181c-5p, hsa-miR-181d-5p, hsa-miR-182-3p, hsa-miR-195-5p, hsa-miR-202-5p, hsa-miR-216b-3p, hsa-miR-218-5p, hsa-miR-23a-3p, hsa-miR-23b-3p, hsa-miR-23c, hsa-miR-3162-5p, hsa-miR-329-3p, hsa-miR-331-3p, hsa-miR-337-3p, hsa-miR-362-3p,
hsa-miR-377-3p, hsa-miR-3941, hsa-miR-4262, hsa-miR-4666a-5p, hsa-miR-4739, hsa-miR-4756-5p, hsa-miR-484, hsa-miR-499a-3p, hsa-miR-499b-3p, hsa-miR-603, hsa-miR-664a-3p, hsa-miR-6760-5p, hsa-miR-6799-5p

microRNA set: mRNA (guanine-N7-)-methyltransferase activity (GO:0004482)
